ALZHEIMER DISEASE
Homo sapiens, Enrichr library ClinVar 2025

Set type: genes associated with a disease
Resource: https://www.ncbi.nlm.nih.gov/clinvar/

Genes (12):
ABCA7, ADAM10, APOE, APP, CLU, GRN, HFE, MPO, NANOS3, PLD3, PSEN1, PSEN2
